Organism: Homo sapiens
Source: Enrichr library DepMap CRISPR GeneDependency CellLines 2023
Set type: genes whose CRISPR knockout reduces the fitness of a cancer cell line
Resource: https://depmap.org/

Genes (485):
LCE1F FAM89B DLGAP5 RPSA VPS36 RABL2A YWHAZ RPL21 UBR5 UBA5 RTRAF ORC3 ASCC3 RNF123 GAL NPM1 TIPARP SMG1 SLTM JMJD6 SPNS1 DROSHA PSMD10 TOMM70 CITED4
PEX1 LEMD2 SLC2A1 GTSE1 PARS2 NACA2 DUXA PPP6C NDUFB1 SCAF1 IBA57 MRPL22 MSL1 CYFIP1 NXT1 CTNND1 TEAD3 NSMCE2 LENG1 RBM15 HSPA13 ZNF322 TIPRL FAF2 MRPL46
CASC3 KIF22 KLF16 NISCH LCN6 STAMBP EHBP1L1 TWNK RARS2 LAMTOR1 FADD CAND1 MRPL14 PPP6R3 GOLGA6D YPEL1 TUBB4B TUFM DNLZ MRPL20 BAP1 AMBRA1 PIK3CA TM7SF2 MEN1
SLC35B2 CAD TWF1 DPP7 ENO1 TRIM28 ATP6V0E1 SLC25A5 NASP TECR NDE1 TEKT4 MTX2 LCN8 UCHL5 WARS2 MAEA LIAS DRAP1 EGFL7 TRIR ZDHHC24 TRAF2 OR4N2 VPS4A
SETD5 MRPL11 MRPS18B HEMK2 FCGR1A CPT1A ZNF706 UGP2 OR4C46 H2AC25 UBE2H PC CCDC22 PSMG1 CCDC87 CCDC12 UBE2V1 KCNK7 EIF3L PPIH SREBF1 ATP5PO ERBB3 BCS1L STN1
CA5A EIF5AL1 MRPL44 FAM120A TFG SETDB1 GOLGA8N AQP7 MARK2 ARID4B FOSL1 UNC50 ZNRD2 INHBE RCE1 RBM5 MRE11 PTCD1 PSRC1 SLC4A7 CDK6 RFC1 WDR4 ABHD11 UBA6
MAJIN ABRAXAS1 MRPL51 GLMN RPL6 ERI1 NDUFB8 SHLD2 EGLN2 AARS2 INTS15 MRPS27 DHX35 ELOF1 VEZT MCPH1 ELAVL1 SSBP1 FUBP1 SVBP NUTM2A KRT8 TMEM141 RPL7L1 BRMS1
RANBP3 SNX32 OTUD5 FARS2 CCDC51 MBTPS2 CDK2AP2 INS CYB5B STAG2 COQ2 PDCD6IP TKT TRMT10C ARHGAP11A ANXA8L1 CHKA TEAD1 EHMT2 KRTAP4-3 CD2BP2 HAPLN2 UFM1 ATP23 CKAP2L
ACACA CWF19L1 OR8A1 PPP4R3A RPL36A ITGA3 PDCD5 CARNS1 PPP2R2A HK2 MAP3K11 INTS10 TAF1D EIF1AY SERINC4 COXFA4 DLST TRIP13 MYEOV NSMCE1 MRPL3 LTBP3 RRN3 GOLGA6B MRPL24
NFRKB PHF23 EXTL3 NDUFV1 SLC35A1 SOX10 RASGRP2 PITPNM1 ZWILCH SNRPA VPS29 MLX ARPC2 CBLL1 RBM4B ADRM1 IFITM2 COX6C RAB7A MRPL23 DIPK1B TBX10 HSD17B10 PHF2 ADAT3
C9orf78 TSGA10IP KNTC1 UQCRQ RAB35 METTL1 VPS52 CCNC H3C11 LSM12 TIMM17A RPS10 TNPO1 TRMT61A H2AC7 RPL35A LARS2 MRPL16 SPTSSA MRPL17 RPL15 CYB5R4 ARF6 VMA21 SNRNP48
FLII TIGD3 H2BC14 NDUFA13 AJM1 NUP35 SLC25A26 ERBB2 SUMO2 EEF1A1 PYGM SHC1 STX4 TLN1 IMMT SPRR1B RBM10 LCN15 UGCG CKS2 DICER1 MRM2 PCNX3 RELA SINHCAF
RPL23A SLC25A1 WDR36 MRPL47 TAFAZZIN PSMF1 CATSPER1 MICOS10 DDX1 NRDC RASA4 RALBP1 METTL23 MED24 LAMTOR4 PTTG1 KDM8 CNOT11 ZC3H10 ATP5PF TXNRD1 MRPL19 H2BC18 PKN2 MBTD1
BIRC6 DCPS GPAT2 DEFB129 DDN ACOX1 KRT33A LCE2C RPRD2 TACC3 STARD7 CSH2 TIMM50 UBE3D HEXIM1 RGP1 HNRNPA1L2 OR2M7 RSAD1 FIS1 NDUFAF4 TPCN2 MCMBP PNKP SLC29A2
INPP5E BRAP DET1 POLR1G TPRKB VPS54 TFAP4 RNF168 RNF40 EFR3A CDC42SE1 PROCA1 YIF1A JUNB MRPS15 POLR2M WAC MUS81 CABP4 MRPS6 ARF1 KATNB1 FBXO42 TIMM8A INTS4
SCYL1 ANKRD49 PTPN1 MRGPRF ARHGEF7 MAPK15 TMEM230 EPOP CHTOP SRRM2 RPRD1B NFKBIE H2AC8 PACS1 CCS CERS2 MT2A PMVK TBC1D10C RCC1L DNAJB6 ZC3H13 ATG2A RRAGA MRPL12
EDF1 TOX4 ZNF169 DDA1 NCKAP1 ALG8 CNIH2 MRGPRD LST1 CTTN GMNN RPS2 RNASEK MAP4K2 UTP14A PIGH GOLGA8M CNOT9 CIRSR OR5L2 IGHMBP2 H2BC3 XYLT2 UFC1 H3C4
ABCA4 IDH3A COX5B TESMIN RPL13A TEN1 DIAPH3 RRAGC IREB2 PTBP1 TMEM165 PRKRIP1 MED10 ARID2 NR2C2AP MRPL28 OSBPL2 HSF1 SLC25A38 MALL WWTR1 SPAG5 SPATA31A7 IMPDH2 WDR70
RHOA SNRPD3 PDCL3 LCMT1 NPAS4 ZNF217 EXT2 GRK2 CIMIP2A KIAA2013 IRF2BP2 SLC25A10 LRFN4 SMIM3 FGF19 OR8I2 KRTAP19-3 TBC1D28 DNAJA1 MRPS7 BET1 ATXN10 HNRNPA1 KHDRBS1 GGT1
CDC42EP2 WDR83OS SNX15 MRPL48 RAB6A UBB QRSL1 WASHC5 SOCS3 CTC1

Gene list: PE/CA-PJ15
